Organism: Homo sapiens
Source: Enrichr library PhenGenI Association 2021
Set type: genes mapped to variants associated with a trait
Resource: https://www.ncbi.nlm.nih.gov/gap/phegeni

Genes (11):
CST13P, CST8, EEF1A1P36, LAMA1, LINC00290, LINC01013, MIR1302-1, MYRIP, NFU1P1, ONECUT2, RNA5SP173

Set: Thrombomodulin
